Set: GOBP_INTRACELLULAR_PROTEIN_TRANSMEMBRANE_TRANSPORT
Species: Mus musculus
Database: MSigDB 2026.2.Mm, GO biological process
Description: intracellular protein transmembrane transport
Exact source: GO:0065002

Members (59):
Bcr, C2cd5, Dnajc15, Dnajc19, Dnlz, Glp1r, Grpel1, Grpel2, Hsp90aa1, Hspa4, Hspa5, Hspa8, Lonp2, Pam16, Pex1, Pex10, Pex12, Pex13, Pex14, Pex16, Pex2, Pex26, Pex39, Pex5, Pex5l,
Pex6, Pex7, Romo1, Rtn2, Samm50, Sec61a1, Sec61a2, Sec61b, Sec61g, Sec62, Sec63, Srp14, Srp54a, Srp54c, Timm17a, Timm17b, Timm21, Timm23, Timm44, Timm50, Tomm20, Tomm20l, Tomm22, Tomm34, Tomm40,
Tomm40l, Tomm7, Tomm70a, Tram1, Tram1l1, Tram2, Trim37, Usp9x, Zfand2b
